lung vasculature development
Sus scrofa, Gene Ontology annotations

The biological process whose specific outcome is the progression of a lung vasculature from an initial condition to its mature state. This process begins with the formation of the lung vasculature and ends with the mature structure. The lung vasculature is composed of the tubule structures that carry blood or lymph in the lungs.

Identifier: GO:0060426
Synonyms: pulmonary vasculature development
Parent terms: is a vasculature development; part of lung development
Aspect: biological process
Evidence codes: IEA electronic annotation; ISS sequence or structural similarity

Genes annotated directly (2):
- WFDC2 (WAP four-disulfide core domain 2): involved in, ISS
- TCF21 (transcription factor 21): involved in, ISS

Genes annotated directly: involved in, IEA (4):
BMP2 ERRFI1 FOXF1 STRA6
